hsa-miR-331-5p
Homo sapiens, Harmonizome dataset TargetScan Predicted Nonconserved microRNA Targets

Link: http://www.targetscan.org/cgi-bin/targetscan/vert_70/targetscan.cgi?mirg=hsa-miR-331-5p
Set type: microRNA
Association: target gene-microRNA associations predicted using nonconserved miRNA seed sequences
Measurement: association by computational motif search

Genes (267):
MRPS33 ECT2 ASGR1 FAM47A WDR26 KIF11 SNX31 USP16 AIMP1 SNTN REDIC1 CREM FAM47C DDTL NAIP LHFPL5 C5orf63 SOX18 AVIL CCDC73 ECM2 RBBP8 DSC3 COG6 CHMP4C
TLR4 DHX35 HTATIP2 DNM1L RNASEH2B ST7L IRX3 UTP14C DAB2 TMBIM6 RANBP3L NAALADL2 ALAD SRP54 EXOSC3 ZNF44 PPFIA1 RNF138 CRBN GEN1 KANSL2 OSBPL1A AKAP17A SPCS2 PTPRJ
CFAP300 PPP1R3B SGPP1 PPP1R1A ADCY7 ZC3H7A PDGFD SHISA3 RNF40 ULBP2 RPRD1B MIS12 CD226 TBC1D12 SERPINB3 PFKP SLAIN2 ZNF605 RNF103 SYT4 MAP4 CLMP KLRG1 SERPINB4 AQP11
GLIPR1L1 ENOX2 CELF3 SLC4A5 ZNF507 NKX3-1 METAP2 DKK1 RUFY3 DDX21 PABPC5 HR FNDC7 ZBED11 CSNK1G3 ASB4 CADM2 TXNDC17 KRAS ZNF91 TDG RUSC2 PTPN20 ARRB2 MGAM
TYW5 DHX16 KCNJ15 FXYD3 C11orf97 ABCB10 GTPBP8 SETD9 ZNF480 BPNT1 SRGN CD274 TMEM106C BTG1 PDLIM3 EXOC5 DCBLD2 CHPT1 CAMK4 LDHAL6B LRP11 WDFY3 STARD13 GNPTAB JCAD
TAFA3 C1RL FSCB PGAP2 ZNF442 PXYLP1 INA MTX3 NSL1 ZCRB1 SLC37A3 TMEM117 ANGPTL2 STYK1 PCBD2 ITGA1 MAP3K21 ZBED8 ZUP1 USP28 SYNJ1 NUP62 FAM124B ZNF655 SLC12A1
ELOVL5 TKTL2 FREM3 GASK1B DDX18 POLR2K IL7 ABITRAM ANKRD29 ITGA2 GIPC2 HMG20A CNTN2 CFAP298 CYP7B1 CIMAP3 VPS50 SEC14L2 EPS8 FXR1 IL1A KAT6B USH2A KLHL23 TRIM6
C9orf40 TRPC5 SYNJ2 SUPT7L CUL5 CBLN4 MFSD1 UBL3 AQP4 GADD45A GOLGA6D MIP PHOSPHO2-KLHL23 ZNF695 ZNF664 CHEK1 SLC39A8 FBXO36 ARHGAP19 SERBP1 LCMT2 TBC1D8B TTLL11 SLITRK6 MCTP1
MATR3 ARFIP1 HYPK POC1B PPIL1 BRMS1L CCSAP ERLIN2 DMAC1 TLX2 CDH23 DMC1 CFAP20DC TRIM45 DOCK3 COG2 MRPL17 C5orf24 DCX CHM FGF12 PABIR3 CALHM5 NUTM2D MRPL50
NUDT12 GNPNAT1 TM4SF20 PITPNB CCDC89 KIAA1217 PLD5 PROS1 ZNF235 INSM1 ZNF561 OSMR PFKFB3 LINC02909 NUGGC SUSD2 CCNY ARHGAP18 LINC02898 LGR4 SLC9A6 AQR TRMT2B DNAI4 THAP9
FHAD1 ENOPH1 ANAPC16 UMPS ALOX5AP STEEP1 CHST2 MYLK3 IDH3A TRIB1 TSPAN6 LARP6 TEX15 PCDH7 TMEM212 CHSY3 RNF170
